# focal segmental glomerulosclerosis 6

Organism: Danio rerio
Source: Alliance of Genome Resources disease annotations
Evidence codes: IEA electronic annotation

A focal segmental glomerulosclerosis that has material basis in an autosomal recessive mutation of the MYO1E gene on chromosome 15q22.2.

Associated genes (2):
- myo1ea (myosin IEa): implicated via orthology, IEA based on MYO1E (Hsa)
- myo1eb (myosin IEb): implicated via orthology, IEA based on MYO1E (Hsa)

Identifier: DOID:0111131
Synonyms: FSGS6; MYO1E-RELATED CONDITION
Parent terms: is a autosomal recessive disease; is a focal segmental glomerulosclerosis
